Organism: Homo sapiens
Source: KEA3, STRING library
Content: functional partners from STRING

Associated proteins (1642):
CSNK1A1, VAMP4, RAP2A, SMARCB1, PTPN3, SCRIB, DSPP, PRKAA2, ARL5A, MAP2K1, AZI2, CRIPTO, SRGAP2C, CROCC, RPL11, NEDD4, CCND1, FKBP5, RPL35A, BMP3, VWF, UBE2G1, CUL5, PTPRM, RUNX1T1,
IGFBP5, HES7, BRCA1, BMPR2, TBKBP1, ITGB7, ACTB, DLG4, RAP2B, FOXG1, GPC1, B2M, DROSHA, AXIN1, EP300, PTK2B, ABI2, USP7, WNT10A, ID2, CREB1, ROS1, ZFP42, RAB4A, FBXO32,
LFNG, FRAT2, ACVRL1, CCND2, FCHSD2, ALG1L1P, OTUB1, GRAPL, RABGEF1, CORO2A, ARRDC3, FOXM1, BGN, RAB7B, NIPA1, ATAD2B, RAF1, STAT5B, PPP2R3B, HOXA13, COL3A1, ZFYVE19, CDX1, PPM1D, ARRB1,
GATA1, CD55, ARL8A, SRGAP2, ASCL2, SMAD7, GLI3, FGF13, RUNX3, YWHAB, MRAP, DNAJC27, RAB25, HSP90AA1, PSMA7, SDHC, ERBB2, RRAS2, FOXO3, SEMA4A, LRIG3, ARL8B, ARL4C, EIF4B, ERBB3,
AMHR2, SHC3, GPN2, HOPX, LRRIQ1, PTPN1, STAT3, CCR1, SHANK1, H2BC21, SMC1B, WHRN, NOP53, EYS, PIK3R2, EFNA2, RAC2, FOXN2, RASL10B, CYP19A1, ZMYND11, TAGAP, MRAS, E2F6, STK40,
TAB1, DOK6, PIGA, SGK3, FOXA1, UBE2E3, WNT4, VEPH1, ARL5B, MAPK15, PASK, ITGA7, COL2A1, RASD2, CDKN2B, NAP1L2, OPN4, EDARADD, BMP4, PDX1, FOXN1, ATF2, TNKS2, SNX11, TBX2,
PIK3R3, TWIST2, WNT9B, MSX1, FKBP1B, SIX2, HSP90AB1, S100A8, KIF24, SNCA, FSHR, RASL10A, ASPN, ESR1, UBE2B, NR4A1, LRRC1, UBE2E1, INPP5K, STAT1, YWHAG, GATA6, EIF4EBP3, MAPK14, SHOX,
HIVEP1, KIDINS220, PRTG, IFNGR1, ARL17B, VIM, IL23R, ITGB1, SIX3, EFNB3, BIRC2, PRELP, EFNA4, TRIB1, PGK1, OR5C1, B4GALNT2, SHOX2, LRIT2, DOK7, RGS20, SFRP4, FSHB, TSSK6, SLC18A3,
PAK5, POTEF, CASP9, INS, HES5, PRKN, BARX1, NEK2, BCL9L, ARL1, SOX17, PDGFRA, GLI2, KMT2D, GPC2, PTPN6, CD4, MLLT3, TAF7L, COL14A1, FGF4, PP2D1, SPRY4, REM2, UBE2D2,
TNFSF11, CAV1, TLL1, CRK, VCAN, GREM2, PPP1CB, COL5A3, VAX1, NEUROG1, TRAF7, CNKSR3, ITGA6, ATXN2L, SOSTDC1, MLH3, IGHV4-38-2, FMNL3, PAWR, PPP2R5A, AK1, APC, DLX1, MMP2, COL10A1,
DDX4, TGFB2, IPO11, DERL3, LHX2, GOLGA7, DSG4, LIN28A, POLD1, SHH, RGS7, FRAT1, CHKB, RGS14, PIK3CB, FZD4, EYA2, CDH2, MAP1B, PTPRC, PLCZ1, HAS2, SEMA4F, NCKAP1, NR0B1,
CADM3, NTF4, ETNK2, ERBIN, TNK1, HNF4A, GCM2, MSI2, PAEP, HRAS, MEN1, LGALS1, SCN4A, CERS1, ETV4, PI3, PPEF1, RNASE3, CENPC, CBLC, NUMB, FCHSD1, DICER1, PLCL2, GRIP1,
ITGA3, FGF12, RIT2, MEF2A, PAX9, CHAT, E2F4, UBR1, ANKHD1, IL4, UBE2S, OSR2, ABI1, MYH11, STK32C, AXIN2, EDNRA, GSC, RAB39B, HOXB1, PTPRQ, ENG, PODN, CADM1, TBX1,
ALG1, PTPRA, SASH1, PKLR, FSTL4, RASL11A, EN1, NOTCH4, LRP5, RAB5B, RHOG, LMX1A, HACE1, PPM1F, H2BC5, WNT6, UAP1L1, INPPL1, RALA, AGRN, TWIST1, PPP1CC, PTEN, THPO, EPS15L1,
PDLIM5, KRIT1, ULK4, PTH1R, ARF4, LRIT3, SP6, SFRP5, PIM2, YWHAQ, HGS, FZD3, CC2D1B, RHOA, BUB1, BMP2, RGMA, RHOV, SASH3, PRKAA1, FMOD, ERBB4, PAX3, COL4A1, ETNK1,
SFRP2, ZIC2, TF, TGFBRAP1, RHOBTB3, CBLB, SNAI2, NR1H3, HAND2, MOSPD3, FGFR3, KIF5A, DCP1A, MYOG, TFIP11, WWTR1, ZFPM2, PTPN22, MAST3, WNT8B, NUCLEOLIN, FOXD3, RGS4, SMAD1, FABP4,
RXRA, SMC1A, VAV2, PCDH18, KAT5, PALB2, EGFLAM, ATR, HSPG2, TBR1, UBE2N, HEY2, VGLL2, NANOG, STK11, NEO1, ARF6, RERE, DLL4, MYSM1, TNS1, YWHAH, FST, FLRT3, LGR4,
H2BC11, HOXC4, NRAS, KMT2A, PIK3CA, PPP2R5E, SMARCC2, RARA, HM13, EBF2, ZFYVE9, PRKDC, SLIT2, GRID2IP, BMI1, DOK1, IGLL5, COL12A1, CD8A, HEY1, SPNS2, TNS2, GDF1, PDP1, IL16,
TP53RK, SAMSN1, CTNNB1, SAMD5, FGF9, SOX1, EHBP1, FGF3, BAZ2A, KRAS, RPL10, GALNT12, EFNA3, SOD3, DSG2, NCK2, BMP8B, CORO6, FSTL1, RHOT2, FGF16, ISL1, ELN, CD34, IGSF1,
SYNJ2, PTPN11, FKBP7, SFN, JAG1, ECSIT, SLC37A3, XPO5, MYL2, KDR, UBE2J1, NTN1, FRS3, TTN, LMBR1, ARHGEF16, DLX6, KIF16B, CD44, LRP6, ZNF189, PITX1, RAB8B, EPCAM, HESX1,
CORO1C, NF1, ERLEC1, PTGER3, VAPA, FHL3, INPP5E, MRPL16, LTBP4, CTDNEP1, CDC14A, NIPA2, SYNJ2BP, FGFR4, TSR1, PLEKHA5, TIE1, MEF2D, AKAP17A, DSP, KIF26A, PIK3CD, SCN5A, RB1, NFATC1,
H2BC3, PAX7, ACTA2, SOX4, USF2, RND3, CBL, PPP2R3C, XRCC3, SNAI1, PTPN13, BIRC3, ACSL3, SHC2, TCF7L2, SLC37A2, CCR2, SOX2, PTPRT, DIABLO, ANGPTL2, KIT, FKBP14, UBE2C, PTPRU,
WNT9A, EDNRB, OMD, GAK, PTPRR, S1PR2, ACAN, RABL2A, FOXC1, ILKAP, UBE2I, NKX2-1, SPRY2, LPCAT2, HECTD2, USP15, DAXX, NFKB1, NOTCH1, BMPER, RAP2C, LMBR1L, FBN1, TLX2, FRZB,
APC2, DNAH11, PPTC7, WWP2, CD274, PIK3R1, LAPTM4A, TLR4, RHEBL1, GFAP, SHROOM2, PTPRE, ITGAE, PPP4C, TMED10, MAPK11, PPP2R5B, SPAST, TGFB3, SDK2, NES, CDHR1, RHOJ, NODAL, XIAP,
CTBP1, PPP5C, SMAD2, DUSP1, IGDCC4, SHOC2, INHA, RHOD, IL13, G2E3, H2BC14, FGF1, PGR, SPART, NKX2-5, MOSPD1, PARD6G, ITGB6, ITCH, FOXO1, DLG5, NPNT, ONECUT1, GREM1, TMEM183A,
TMEM184A, ALCAM, NGF, EPYC, UCK2, PLEKHG4B, OGN, ACTG1, PTH, LRIG2, DDR2, UBE2A, DAAM1, LAPTM4B, TBX18, IFNG, LGALS3, EYA1, CPLANE2, FGF17, SP7, WNT3A, HAMP, GDF5, IGF2BP1,
TJP1, PPP2R5D, NOG, NHERF2, CDH17, HOXB4, USH1C, MEF2C, HOXA3, PDGFA, PROM1, IGSF10, MPZL1, CHRDL2, KRT15, NEDD4L, REM1, TAF7, A1BG-AS1, HFE, BARD1, PEG10, KLF11, PDZK1, SBF2,
SPARC, FOXE3, CUL1, MYCBP2, UBE2T, CDK8, SMARCC1, JUP, USP4, RERGL, CERS2, PARD6B, TFR2, RGS18, KLF10, FKBP1C, ARHGAP4, PLAGL1, WNT7B, ATXN2, PLCB2, BMP1, UGP2, CD19, CUL2,
SLC6A4, EIF4G1, UCK1, PLCD3, DIRAS2, WFDC1, FZD5, SORL1, SSH2, C1orf167, SPNS3, LNX2, CORO1B, PTPRG, RGS10, FBN2, WNT5B, GDF15, FGF11, CHRDL1, OCLN, SH2D1A, E2F1, SMAD6, LGR6,
SYN1, PPM1K, DOK2, PHACTR2, PLCG1, TJP3, AGO1, EGR1, GYS1, LONRF2, DOK3, RASL11B, SMO, RAB5A, RUNX2, MAP2K4, FNDC1, DST, SCG5, PDGFC, PPM1N, TECRL, FZD1, SMARCA1, SLITRK6,
LAMA5, LNX1, PPM1G, RERG, PPP3CB, AR, GJD3, ITPKB, FKBP8, CDKN2A, CCNB2, MSI1, RHOQ, PTPN9, MYOCD, ETS2, ITGAV, FGFR1, RAB42, PTGS2, PLCD1, SMAD5, ALPL, PDZRN3, GDF11,
CHRD, FRAS1, GATA5, PLCB4, H3-7, GPC4, TCF7, SKOR2, TMEM184C, SP8, SDHD, SOX10, KAT6B, MIB1, SOX6, STRN3, PTPRN, KIAA1614, FNBP1L, COL5A2, FOXC2, INPP5J, JUN, TGFBI, TSSK4,
MSTN, KIF5C, MAP2K5, TRIM23, FZD7, CCN2, GRAP, INHBA, RAC3, VDR, ZNF532, MYOD1, NOTCH3, SMOC1, NUS1, FAM174C, DIS3L2, CAP2, CRB2, RGS8, RALGPS2, ANGPT1, TCF4, UBE2K, ZEB2,
H2BC9, HSF2BP, TBX20, CD82, INSRR, GDF9, RAB39A, KAT2A, CDH5, PRKG1, NIPBL, COL1A1, CDX2, SPNS1, STRN, RUVBL2, CTNNA2, PIDD1, ARL3, PTPN14, MGP, EMX2, MYL7, CSF1R, UBE2L3,
ARHGAP20, HIF1A, RGS16, ARL4A, MTMR3, YAP1, TSC2, LIFR, TAB2, ARMH4, TGFBR3, PROX1, CLCN2, PITX2, RAD51, RHOH, FMNL1, PAX2, TBX4, RGS3, EIF4EBP2, MAGI2, IL6, LAMC1, LPCAT1,
MSX2, MSH2, KLF4, HPRT1, CDKN1B, PDZD7, MSH3, ARAF, USF1, NBL1, FKBP2, PLA2G4A, KITLG, AFAP1, PTCH2, PPM1L, THY1, COL11A1, CFC1, ARF3, CDH3, TP53, FABP7, IHH, FURIN,
LRIT1, NOTCH2, FOXF1, FAT4, RAB4B, YWHAZ, PARD3, FKBP11, GMDS, FLCN, LDB3, PAK2, PAK3, KDM6A, GEM, ZNF423, CASKIN2, KIF2C, FGF10, DEAF1, TLR2, FBN3, SNX16, PHLPP2, ZFYVE16,
HDAC1, HELZ2, SACK1G, VASH2, EZH2, HOXC13, ELF5, RRAD, HGF, ALG2, TNFSF10, DIRAS3, DSTN, MRE11, MYF5, UBE2E2, RAB2B, INPP5D, DLG1, KDM5B, BDNF, RAD51D, PPP2R3A, CEP250, BIRC7,
HSP90B1, DMC1, SOCS3, EXO1, SLC33A1, WAS, DVL1, ID3, PTPN12, BMP5, ALG11, ACVR2A, SYNJ1, SLC37A1, RESP18, SMAD4, CDH11, CYTIP, SFRP1, UCMA, RHOT1, ARL15, MAP3K6, VPS35, ARL13B,
RPS20, RAB11A, ETV1, UBE2W, GRAP2, PLCB3, EPO, MMP13, PARD3B, RASD1, FKBP10, PLCH1, CFL2, RASL12, SERPINE1, DUSP9, BMP10, DVL2, ACTR1B, RAP1A, ARL17A, CASK, TRAF6, PSEN1, TEK,
UBE2U, CSPG4, FRMPD2, PAFAH1B1, DLX3, DUSP6, DOLPP1, SKP1, IRS1, PIM3, SMARCA4, SKOR1, PTPN20, MMP9, FREM2, DYNLT1, PARD6A, TSSK3, IGFBP3, PAG1, ENAH, MTOR, FOXD1, SRGAP1, FGF8,
CHEK2, PTPRJ, HSPBP1, HNRNPK, CHST11, WNT2B, LHX1, ARL6, PIK3C2A, PDZD2, IGFALS, CECR2, UQCC1, ZIC1, RBM28, FZD2, ITGA2, KRT5, GDF7, UBE2D1, LEF1, TNS3, IGF2, KLC1, POLE,
TMEFF1, IL1B, MPDZ, UAP1, AKT1, OCRL, RHOBTB1, LOX, CPE, ARHGEF4, CYBRD1, PLEC, NIPAL4, CHD1, CCNA2, MLH1, BTRC, NCOA3, ZBTB9, RGS13, TRIB3, RPS10, RHOU, PPM1A, CDK18,
TBX5, HHIP, ITGB3, UBE3B, RFXANK, PSMA8, NME8, EFNA1, ALG1L2, KLHDC2, PPP2CA, WDR97, AHSG, SLC11A1, SOST, PTPRB, MYH6, MAP3K15, FGF18, DISP1, ZFYVE1, CLDN6, RBPJL, SH2D1B, E2F3,
NIM1K, GIPC1, ZNF622, ALX4, RHOBTB2, HOXA2, LHX8, ITGA4, CER1, PPT1, BIRC6, AKR1C4, ID1, RPL10L, FEZF2, STK32A, FSTL5, PAK1, WASL, PPARG, WNT7A, INPP5B, EGFR, PTPRK, CRB1,
CALB2, MLF2, DOK4, DVL3, RGS9, PIK3CG, VEGFC, LRRC7, PPP2R5C, KLC4, PTK2, RSPO1, DNAJC10, WNT10B, DIRAS1, NTHL1, NFKBIA, RAC1, PATJ, EOMES, RAB14, PPP2CB, MIXL1, FLT4, CLDN4,
UBE2Z, TNFRSF11B, LRIG1, FKBP9, FKBP6, PDGFB, PTPN5, TNF, IRS2, TCF7L1, ACVR1, ARL11, CHKA, GPC6, RAB5C, GJA1, NOS3, PPM1B, EYA3, PLCD4, TRIP10, PTCH1, DLX2, GAPDH, CASP3,
WDTC1, RGS6, LGR5, TRPS1, MAPK4, TSSK2, SRGAP3, PPP1R15A, IL1R1, ARF5, RET, TFG, PTPN7, UBE2L6, EN2, RGS2, VAV3, PTCRA, EFNA5, FKBP15, LTBP3, MAPK13, MTMR4, INHBE, NHERF1,
GPC5, RBPJ, IGHV3-15, BPTF, IDS, FIGN, PAX1, MUTYH, IBSP, EMX1, SF3B4, PDGFRB, ATOH1, RBL2, ITPKC, WNT11, RND1, SRRM1, OLIG2, FLT1, GPC3, IRS4, RHOB, RAB12, SHANK2,
RGS19, RAD51B, CLIP4, GRID1, CD68, LOC102724560, ARL10, LRRC4C, TAMALIN, PRRX1, DERL2, GOPC, RGS1, PTPRF, STK36, PPP5D1P, UBR2, LEFTY1, WNT16, MAP2K2, ITSN2, WT1, WNT1, CHEK1, VAV1,
SIL1, OSR1, NLK, STAT5A, RPL19, RAB8A, TFAP2A, SLC27A1, RGS12, KIF2B, UCKL1, PI4KB, MELK, CORO1A, CREBBP, ABI3, FOS, TRIM33, PLCB1, GDF6, DLL1, CALM1, PTPRH, FOXH1, POSTN,
CRBN, AOPEP, ITGB8, PTPRS, BGLAP, RHBDL3, PDGFD, CTSK, SHROOM3, DUSP4, TNIK, GRB2, TWSG1, CDC42, ARL5C, GSK3B, ATM, ZNF521, CLIC1, SUFU, ALB, PALS1, PPP3CC, PAX8, SMAD3,
MAP3K7, PPEF2, GDF2, SKIL, EGR2, MAST2, SMAD9, SSH1, TNK2, HOXA11, IRF6, EDN1, MYC, ITSN1, SHC1, FGF5, MAPK1, DKK2, UBE2D4, MAST1, TRIB2, GATA4, EGF, FOXJ1, EFNB2,
HJV, PDZD11, COL1A2, FKBP1A, CDKN1C, WNT8A, RAP1B, MAP3K5, LHCGR, HUNK, HOXD3, SLC2A2, PMS2, NANOS1, NHERF4, OS9, BMP6, HSPA8, CLDND1, NKX3-2, MAP2K7, WEE1, CDH15, SMN1, GDF3,
SIX1, VWCE, TSC22D1, COL9A1, GDF10, PAPLN, ARF1, DHH, RHOC, WWP1, KDM6B, MUSK, UACA, DUSP12, GATA2, RAD51C, GRIP2, ACTR1A, IL6ST, GLI1, SDHB, NTF3, SKI, PTHLH, WIF1,
ILK, FARS2, KIF5B, OLIG1, PTPN4, KAT2B, WNT2, SPP1, IL10, RRAS, PPP1CA, IL2, IGHV3-11, BMPR1B, CDH1, RAB11B, CTNNA3, SPAG6, JAG2, CDK4, TJP2, ANKRD17, FLT3LG, WNT3, CTNNA1,
RBL1, TRIM8, ASCL1, KCP, CDKN1A, ACP5, DERL1, PPM1E, NEUROG3, ITGB2, IGHV3-43D, IGF1, SDHA, MAPK8, RGMB, FZD6, NDUFAF1, FN1, KRT14, MAP3K1, TGFB1, ASNS, FOXA2, VEGFA, FGF7,
NF2, PRDM16, TMEM184B, SMURF2, EDAR, SOX9, MINPP1, CXCR4, CYP17A1, MAPK12, RGS17, CTSL, SOX5, RHEB, NCKAP1L, HOXC8, RAB2A, HSD3B1, NCK1, DDX6, PRKAG2, MITF, NOTCH2NLA, DLX5, TRAP1,
ETV5, RGS11, NANOS2, ALK, CITED1, RPS19, CFL1, PSMD10, RHOF, PRSS54, NCAM1, FANCC, WNT5A, PAX4, BMP7, SMURF1, PLCL1, ERAS, DNAJC6, DUSP2, SLF1, CYP11A1, PDP2, FMN1, TSSK1B,
PTPRD, PMS1, FMNL2, CC2D1A, LRRN3, ACSL4, BRCA2, FGF2, FKBP4, PLCH2, EFNB1, RND2, TNKS, ALDH1A2, KRT17, SRGAP2B, CDC34, ID4, NFIA, PAX6, SLIT3, FKBP3, NANOS3, IL5, SOS1,
LRGUK, ENO2, PECAM1, ARL4D, YWHAE, DUSP10, NR1H2, PTPRZ1, ARL16, DKK3, SMOC2, BAMBI, TMPRSS6, RIT1, OTX2, PTPN2, MIB2, IGDCC3, FZD10, SMARCA5, GATA3, FRS2, GDNF, RABL2B, RGS21,
SHC4, GLCE, BRAF, FGFR2, CSNK2B, LRRN1, KIF26B, UBE2R2, GYS2, NEB, TBX3, BMP8A, FZD9, CCNE1, INHBC, RGS5, NIPAL1, ZNRF3, RALGPS1, KMT2C, TLR3, UBE2D3, PTPRO, RPL38, IFNGR2,
LIF, NEUROD1, ARL9, POU3F1, ACTR2, MESP1, NCOR1, MAGI3, SEC61B, VAPB, FNBP1, POU5F1, AMH, DCC, DOK5, PAK4, DKK1, CXCL12, CHD7, PTPN18, EYA4, RARG, INHBB, MINK1, INS-IGF2,
SSH3, UCP1, PLCE1, MYO9A, VPREB1, BUB1B-PAK6, MAPK3, PIM1, FDPS, ANK2, CSNK2A2, E2F5, IKZF4, USP11, TPCN2, PTPRN2, ARL14, CRKL, FBXW7, SPRY1, UBE3A, ITGA9, TSKU, CORO2B, ANGPTL1,
UBE2O, WDR64, RICTOR, SLC11A2, PTPN21, EIF3H, TFRC, FZD8, LTBP1, HOXB3, NR5A1, TBX22, DCN, E2F2, BMP15, PTPN23, FOXL2, PDPK1, RALB, ADAMTS5, USP32, DNTT, CCNE2, MAPK7, PKM,
MAPK6, LEFTY2, HES1, PLCG2, NUMBL, MEIS2, TGFBR2, PRSS1, KIF2A, ACRV1, MSH6, ACVR2B, ABCG2, MAP4K4, PPP3CA, PPP6C, MYO9B

Kinase: BMPR1A (bone morphogenetic protein receptor type 1A)
